ZNF90 (zinc finger protein 90)
Homo sapiens, ChEA3 tissue library, colon

Content: genes co-expressed with the factor in samples of this tissue

Co-expressed genes (300):
ZNF665 E2F3P2 GABPB2 ZNF347 C15orf40 GRAMD4P3 CA5A RP11-124D2.7 ZNF556 RP11-570L14.1 AC073065.3 LRRC57 ZNF506 CTD-2521M24.4 RP4-701O16.5 ZNF70 GEMIN6 C5AR2 AC110926.4 BORCS8 ZNF585B ASTN2 RP11-536C10.3 IGHVII-30-43 ZNF793
CDHR4 ADAMTSL3 HEMK1 ZBTB8A GTF2IRD2 RP11-153I24.5 ZNF726 AL354828.1 ZNF66 TAF8 RPS6P20 KCNJ6 METTL21A RP11-566K19.12 MROH7 ZNF554 ZBTB25 YIPF4 RP11-804M7.1 PGM5P2 LDHBP1 RIMS2 ZNF766 REXO1L1P CRX
RPS6KA5 KIAA1328 AC005176.2 HMGB1P39 KPNA5 ZNF850 RP11-307A17.2 CFAP54 SLC35E3 ZNF26 MAB21L3 WDR31 TSPAN10 TRIM72 P2RX5-TAX1BP3 ELOCP33 HELB RP11-10O17.1 GOLGA6L22 AL136097.1 AC111200.2 CFAP97D1 TMEM45A TBXA2R PCDH11Y
ZBTB8B TMEM212 SLC26A8 GATD1 XPNPEP3 TMEM192 ZNF383 CTC-281F24.3 FUT8 CNKSR3 SAG SLC36A2 HYPK SFI1 RP11-208P4.1 PCDHGA6 TBC1D8B ZNF283 DNAAF1 SVOP ZNF426 MYLK3 INGX CYP3A43 FAM221A
CCNB3P1 ZNF490 CTC-539A10.7 FSIP2 PACRGL MYT1L LRMDA CTRC CEACAM22P AP1M1 LRCH3 NEDD4 AGO3 BBS5 WDPCP RP11-586D19.1 ZNF8 ATXN3 TMEM182 SLC27A5 FLG2 NKAP RP11-270M14.1 BLOC1S6 ZNF713
SFT2D2 RP11-331G2.6 SPACA9 RILPL2 GPR82 AC074019.2 HNRNPA1P40 FTO SEPTIN7P2 TRIM73 MAP1LC3C HAP1 ODF2L AS3MT ZNF527 BTBD19 DNAJC5B CFAP74 DAND5 CCDC90B TERB1 DIRAS2 RP11-192H23.4 ASB3 AC019109.1
ZNF382 IRGQ NME7 AC004813.1 PGBD4 PSMD9 TARM1 MPV17L GFOD2 ZNF791 SPMIP5 NPFFR1 SHISA9 RP11-47I22.4 MTO1 ZDHHC24 ZNF431 IAPP MORC4 ATP9B RNF222 ZNF101 LAMB4 KCNG4 MLANA
XKR4 STAC2 FAM153CP FAM228B ZNF765 ARL10 SLC60A2 ZNF677 LYRM4 LA16C-431H6.6 ZNF788P ZNF567 HTN3 RP11-624J6.2 CCDC125 ZNF843 PRSS27 MTND2P12 NIFKP4 SOD2 CYSLTR1 C12orf76 CYB561A3 RP11-648O15.1 RP11-15G8.1
RNF115 FBXL18 ZNF814 SSTR2 AF111168.1 RBM22P2 SCAI USP33 ZNF169 NANOG MAPKAPK5 PDE6A ELMOD1 HNRNPA1P54 KCNK6 LINC03042 TCF23 FBXO43 USP8 ABCA13 CCDC158 PCSK5 CCDC122 DHODH ZNF844
RP11-231P20.2 SH2D3A RP11-820K3.3 SYT5 CCDC27 ORAI2 CCR4 ZFP14 BOLL PABIR3 SYNPO2L TRIM41 CYP1A2 C2orf81 CERS5 WTIP ZSCAN22 SCAND2P MORN3 CHST12 ZNF891 ZNF583 AC017081.1 AC017081.3 AC109486.1
HOGA1 PXMP4 TMEM116 S1PR2 MTFMT AC008565.1 MAS1 ATCAY POLR2J3 HINFP CCL5 ARIH2OS LRRC37A7P RIPPLY3 LIN28A PRR19 MIPOL1 AC105339.1 LCTL ZNF774 TRIM16L ZNF445 ABCB5 RP11-77H9.1 C4orf36
NDUFV3 ANKLE2 KLF2P4 MIR9-1HG ZNF7 TSGA13 VWA5B1 RPAP2 TRMT9B ZSCAN30 GOLGA8R PCYT1B RP11-814E24.1 ZNF19 CATSPER2 LRTOMT TBC1D32 INPP5B HERC2P8 ST3GAL2 CFLAR CCDC150 XXBAC-BCX105G6.12 DLEU1 FRRS1L
